# spur of larval mushroom body

Organism: Drosophila melanogaster
Source: Alliance of Genome Resources curated wild-type expression

Synaptic neuropil domain of the larval mushroom body, that is a small protrusion, lateral to the anterior pedunculus.

Genes expressed here (4):
- VGlut (Vesicular glutamate transporter): (third instar larval stage, in situ reporter) PMID:18205208
- ChAT (Choline acetyltransferase): (third instar larval stage, in situ reporter) PMID:18205208
- dlg1 (discs large 1): (third instar larval stage, immunohistochemistry) PMID:18501681
- ple (pale): (third instar larval stage, in situ reporter) PMID:18205208

Identifier: FBbt:00110186
Synonyms: larval lower peduncle; larval lower pedunculus; MB-S
Parent terms: is a mushroom body spur; part of embryonic/larval mushroom body
